regulation of nuclear division
Caenorhabditis elegans, Gene Ontology annotations

Any process that modulates the frequency, rate or extent of nuclear division, the partitioning of the nucleus and its genetic information.

Identifier: GO:0051783
Parent terms: is a regulation of organelle organization
Regulates: regulates nuclear division
Child terms with annotated genes: regulation of mitotic nuclear division (24); regulation of meiotic nuclear division (16); negative regulation of nuclear division (13); positive regulation of nuclear division (17)
Aspect: biological process
Evidence codes: IMP mutant phenotype

Genes annotated directly (3):
- cnep-1 (CTD nuclear envelope phosphatase 1 homolog): involved in, IMP PMID:22134922
- lpin-1 (LNS2/PITP domain-containing protein): involved in, IMP PMID:22134922
- nepr-1 (Nuclear envelope phosphatase-regulatory subunit 1 homolog;Transmembrane protein 188): involved in, IMP PMID:22134922

Further genes annotated to more specific terms (38):
lcmt-1, knl-1, rmh-1, such-1, syp-2, bub-1, nmad-1, emb-27, rmif-2, cyb-3, zyg-1, air-2, atx-2, san-1, prg-1, gld-2, pch-2, spat-1, gfi-3, atz-1, kin-18, dpy-28, spdl-1, bub-3, rod-1,
apc-11, gld-3, mei-1, ppfr-1, zwl-1, cdk-1, mat-3, cye-1, met-2, bir-1, czw-1, csc-1, plk-2
